# HIC1 (HIC ZBTB transcriptional repressor 1)

Organism: Homo sapiens
Source: ChEA3 tissue library, innate immunity
Content: genes co-expressed with the factor in samples of this tissue

Co-expressed genes (300):
MIDN, NRARP, ZFP36, FOSB, RARA, ZNF628, NR4A1, TAMALIN, KLF10, PER1, NR4A2, PLEKHG2, JUNB, RELT, TLE3, CCNL1, CSRNP1, KLF4, USP36, SH2B2, PPRC1, BHLHE40, MS4A4E, ZNF787, SLC25A33,
RASSF5, ZNF335, ZNF331, FOSL2, JARID2, EMD, RP11-253I19.4, ZNF503, AIFM3, REXO1, PHACTR1, SEMA6B, LTB4R2, MNT, ERMN, NDEL1, JOSD1, ZNF598, DNAH1, CRLF1, YBX3, CHMP1B, MSLN, GALR2, GZF1,
FBXW4P1, BCL7B, GADD45B, PRMT2IP, ICOSLG, MAFF, OTUD1, SH2B3, ZNF276, SRSF2, FOSL1, EIF1, NANOGP4, MTCO1P42, ATP5MC1P1, PRR22, TRMT6, JMJD6, KLF16, ALS2CL, MAFK, ZNF394, EFHD2, RGS17P1, SH3BP2,
PURB, ATAD3B, RIN3, DOHH, TEPSIN, ADAT3, POU2F2, OXCT2P1, ZNF703, CLASRP, ZNF668, ARF6, C17orf107, TNFRSF1B, AGFG1, SMPD4, MAN2C1, ENHO, RCC2, ZNF672, R3HDM4, EME2, MCL1, NXT1, CHMP4BP1,
FBRS, ATF4, CCDC59, TLNRD1, ADAP1, N4BP3, SNAI1, CFAP144P2, RHOT2, ASB6, RUNX1, IER2, PUS1, RRN3P2, CEBPB, ERVK3-1, KDM6B, PPP2R2D, TNIP2, CALM2P2, MED15, MYO15B, FOS, ARL8A, CACTIN,
CD300LB, SYAP1, MRPL37P1, PLEKHM1P1, METRNL, RP11-631M6.3, TPRA1, TIPARP, PIM3, CWC25, GPR183, SLCO4A1, PRDX3P1, HSF1, PDE2A, CHRAC1, DUS3L, GNL2, DPH1, FIZ1, ZNF513, SENP3-EIF4A1, BEND3, MAP2K7, RRP1,
TCOF1, REC8, ZNF865, NDOR1, TXNDC11, RTEL1-TNFRSF6B, RP11-613F22.6, PNO1, HSPE1P26, AMPD2, ARAF, HGS, PTCD1, FLVCR2, SLC10A3, GMEB2, RP11-810P12.1, CAPN15, GAL3ST2, SLC25A34, ETF1, HBEGF, DDX43, ZNF469, NR1H2,
MKNK2, ZXDC, RASGRP2, USP32P2, RAB20, PTGER4, UGT1A12P, KLF9, LRP5L, JUN, ZNF316, E2F4, MUC5B, TRMT1, TMEM88, FBXL12, NFKBIB, SMAD7, TSPOAP1, ETS2, PABPN1, KBTBD8, CNTF, PARVG, THBS1,
STK10, RABGGTB, TMEM259, RFX1, TMC8, RUNX3, GMEB1, MAP3K8, CTU1, PMM2, FKRP, SCML1, RGS1, DUSP1, THUMPD2, SYNE3, PPIF, RNF126, CASKP1, DNTTIP2, BICRA, HLA-DMA, ALYREF, ELL, PRAMEF19,
LY6G5B, PTRH2, RALGDS, GCKR, EMP3, RPS9, RCOR1, KLF2, RTP5, PHLDA2, TPT1, NOP2, FBRSL1, ZBTB7A, ZNF317, VENTX, RP4-756H11.4, DCAF4, THBD, CORO7, USP32P3, ATXN7L2, E4F1, DUS1L, SERTAD1,
PPAN, C5orf58, PTGER2, ZNF202, PMPCA, NRROS, LRRC70, ETV6, RP11-168J18.6, RBMS1P1, CTDP1, SF1, RNPS1, CAPN10, THOC6, ANKLE2, NDUFB5P2, ADRM1, FMNL1, NFKBIZ, TPM3P9, EML3, AEN, TENT4B, DOT1L,
ZNF579, CASP1, ARHGDIA, SRF, BIN1, OPA3, LINGO3, ADNP2, PIP4P1, RIOX1, NGDN, FBXO33, AREG, VMP1, SETD1A, GTPBP6, NEU4, NPIPB15, TAS1R1, DAZAP1, ETF1P2, SRSF6, RP11-274B21.4, DNAJC2, RNASE10
